Organism: Mus musculus
Source: miEAA, miRWalk GO mature

microRNAs (8):
mmu-miR-190a-5p mmu-miR-205-5p mmu-miR-24-3p mmu-miR-26a-5p mmu-miR-425-5p mmu-miR-541-5p mmu-miR-7b-5p mmu-miR-9-5p

microRNA set: GO0005890 sodium:potassium exchanging atpase complex
